Organism: Mus musculus
Source: MSigDB 2026.2.Mm, Mammalian Phenotype Ontology

Members (32):
Abcb4, Aim2, Asic3, Bicc1, Cand1, Cckar, Cftr, Gm10851, Itch, Klb, Lrrc17, Neurl4, Nr1h4, Pigg, Plcb4, Rnf208, Rnf5, Shank1, Shh, Shisal1, Sik3, Slc10a1, Slc15a5, Sox17, Sox4,
Srrm1, Sult1a1, Tent4a, Tmcc2, Tprg1, Vti1b, Wwox

Gene set: MP_ABNORMAL_GALLBLADDER_SIZE
an anomaly in the size of the gall bladder compared to average, the organ that serves as a storage reservoir for bile
Exact source: MP:0020134
